Set: Chlamydia
Species: Homo sapiens
Database: Enrichr library MAGMA Drugs and Diseases
Set type: genes mapped to variants associated with a trait
Resource: https://github.com/nybell/drugsets/tree/main/DATA/GENESETS

Genes (20):
CYP2D6, F2RL1, MLNR, IL17A, CYP2C19, ABCC2, G6PD, CYP3A4, XDH, CYP2C9, KCNH2, NR1I2, IL1B, CYP3A5, ABCB1, BCL2, BAX, CYP1A2, PLK1, ABCC1
